# dendritic arborizing neuron

Organism: Drosophila melanogaster
Source: FlyBase phenotype annotations (phenotypic class, or the anatomical structure affected)

Sensory multidendritic neuron of the PNS with branching dendrites that spread directly below and in close association with the epidermal cell layer.

Genes whose perturbation gives this phenotype (42):
- l(3)1025: l(3)1025<1025> PMID:17164414
- Mmp2 (Matrix metalloproteinase 2): Mmp2<W307stop> (P-stage) PMID:16210248
- stan (starry night): stan<E59> (somatic clone) PMID:12050135
- rho (rhomboid): rho<unspecified> PMID:17164414
- l(3)9374: l(3)9374<9374> PMID:17164414
- Rpn8 (Regulatory particle non-ATPase 8): Rpn8<k08003> (P-stage) PMID:16210248
- ena (enabled): ena<46> PMID:16003769
- l(3)2332: l(3)2332<2332> PMID:17164414
- Rac1 (Rac1): Rac1<J11> PMID:14530299
- Mmp1 (Matrix metalloproteinase 1): Mmp1<Q273stop> (P-stage) PMID:16210248
- Scm (Sex comb on midleg): Scm<unspecified> PMID:17164414
- Dscam1 (Down syndrome cell adhesion molecule 1): Dscam1<576-isoform.x.y.9> (larval stage) PMID:19794492; Dscam1<576-isoform.x.y.8> (larval stage) PMID:19794492; Dscam1<12-isoform.x.27.25> (larval stage) PMID:19794492; 3 more
- pros (prospero): pros<unspecified> PMID:17164414
- trc (tricornered): trc<unspecified> PMID:17164414
- sim (single-minded): sim<unspecified> PMID:17164414
- l(3)11534: l(3)11534<11534> PMID:17164414
- Ndg (Nidogen): Ndg<Δ1.4> (third instar larval stage) PMID:30567930
- l(3)12563: l(3)12563<12563> PMID:17164414
- bum: bum<unspecified> PMID:17164414
- Efhc1.1 (EF-hand domain containing 1.1): Efhc1.1<KO> (third instar larval stage) PMID:21835885
- Uba1 (Ubiquitin activating enzyme 1): Uba1<s3484> (P-stage) PMID:16210248
- dally (division abnormally delayed): dally<unspecified> PMID:17164414
- shrb (shrub): shrb<4> (embryonic stage) PMID:16713958
- l(3)8172: l(3)8172<8172> PMID:17164414
- nudC (nudC): nudC<PL00045> (somatic clone) PMID:26490864
- l(3)3456: l(3)3456<unspecified> PMID:17164414
- Vps35 (Vacuolar protein sorting 35): Vps35<MH20> (adult stage) PMID:28482024
- Nak (Numb-associated kinase): Nak<1> (larval stage) PMID:22017988; Nak<2> (larval stage) PMID:22017988
- AMPKalpha (AMP-activated protein kinase alpha subunit): AMPKα<3> (second instar larval stage) PMID:24337116; AMPKα<1> (second instar larval stage) PMID:24337116; AMPKα<2> (second instar larval stage) PMID:24337116
- mTor (mechanistic Target of rapamycin): mTor<ΔP> (somatic clone) PMID:19875983
- l(3)2727: l(3)2727<unspecified> PMID:17164414
- dar1 (dendritic arbor reduction 1): dar1<3232> (somatic clone) PMID:26490864; dar1<3010> (somatic clone) PMID:26490864; dar1<3232> PMID:21368042; 1 more
- l(3)3425: l(3)3425<unspecified> PMID:17164414
- RASSF8 (Ras association domain family member 8): boa<1> PMID:17164414; boa<2> PMID:17164414; boa<unspecified> PMID:17164414
- Fmr1 (Fragile X messenger ribonucleoprotein 1): Fmr1<4.L> PMID:14530299
- S6k (Ribosomal protein S6 kinase): S6k<l-1> (somatic clone) PMID:19875983
- GM130 (Golgi matrix protein 130 kD): GM130<Δ23> (larval stage) PMID:24835455
- Pink1 (PTEN-induced putative kinase 1): Pink1<B9> PMID:27528605
- usp (ultraspiracle): usp<3> (P-stage) PMID:16210248
- Ptp69D (Protein tyrosine phosphatase 69D): Ptp69D<10363> PMID:17164414
- brm (brahma): brm<9573> PMID:17164414
- l(3)7: l(3)7<7> PMID:17164414

Further genes annotated to more specific terms (140):
- prd1 (pruning defect 1)
- sli (slit)
- Trim9 (Tripartite motif containing 9)
- egr (eiger)
- mir-9a (mir-9a stem loop)
- Kat60 (Katanin 60)
- alphaTub84B (alpha-Tubulin at 84B)
- hpo (hippo)
- Vps28 (Vacuolar protein sorting 28)
- Imp (IGF-II mRNA-binding protein)
- grp (grapes)
- p120ctn (p120 catenin)
- par-1 (par-1)
- Alg10 (ALG10 alpha-1,2-glucosyltransferase)
- Adf1 (Adh transcription factor 1)
- Pka-C1 (Protein kinase, cAMP-dependent, catalytic subunit 1)
- dsh (dishevelled)
- cnc (cap-n-collar)
- zip (zipper)
- chic (chickadee)
- mora (morgana)
- Crag (Calmodulin-binding protein related to a Rab3 GDP/GTP exchange protein)
- wts (warts)
- Nab2 (Nuclear polyadenosine RNA-binding 2)
- heca (headcase)
- Appl (beta amyloid protein precursor-like)
- Arpc1 (Actin-related protein 2/3 complex, subunit 1)
- atl (atlastin)
- Sar1 (Secretion-associated Ras-related 1)
- Rab5 (Rab5)
- Mical (Molecule interacting with CasL)
- rictor (rapamycin-insensitive companion of Tor)
- cv-c (crossveinless c)
- PlexB (Plexin B)
- sens (senseless)
- glo (glorund)
- Lkb1 (Lkb1 kinase)
- nanos (nanos)
- gammaTub23C (gamma-Tubulin at 23C)
- hid (head involution defective)
- wor (worniu)
- Blos1 (Biogenesis of lysosome-related organelles complex 1, subunit 1)
- chb (chromosome bows)
- fs(1)h (female sterile (1) homeotic)
- Nrg (Neuroglian)
- Yif1 (Yip1-interacting factor 1)
- sn (singed)
- dgt5 (dim gamma-tubulin 5)
- Ca-beta (Ca2+-channel-protein-beta-subunit)
- TBPH (TAR DNA-binding protein-43 homolog)
- eff (effete)
- Rab10 (Rab10)
- prel (preli-like)
- AP-2alpha (Adaptor Protein complex 2, alpha subunit)
- robo1 (roundabout 1)
- Pdha (Pyruvate dehydrogenase E1 alpha subunit)
- mus101 (mutagen-sensitive 101)
- maf-S (maf-S)
- L2HGDH (L-2-hydroxyglutarate dehydrogenase)
- ttk (tramtrack)
- Dronc (Death regulator Nedd2-like caspase)
- robl (roadblock)
- mav (maverick)
- AP-2mu (Adaptor Protein complex 2, mu subunit)
- Atg5 (Autophagy-related 5)
- Piezo (piezo)
- xit (xiantuan)
- Nup188 (Nucleoporin 188kDa)
- Atat (alpha-tubulin acetylase)
- ppk26 (pickpocket 26)
- Syx7 (Syntaxin 7)
- Jra (Jun-related antigen)
- Lis-1 (Lissencephaly-1)
- lola (longitudinals lacking)
- FoxP (Forkhead box P)
- futsch (futsch)
- Grip71 (Grip71)
- Yip1d1 (Yip1 domain-containing 1)
- tsr (twinstar)
- CG15515 (uncharacterized protein)
- mys (myospheroid)
- cac (cacophony)
- esn (espinas)
- Sod1 (Superoxide dismutase 1)
- Hus1-like (Hus1-like)
- Sox14 (Sox box protein 14)
- Atg8a (Autophagy-related 8a)
- Nmnat (Nicotinamide mononucleotide adenylyltransferase)
- Rop (Ras opposite)
- AP-1-2beta (Adaptor Protein complex 1/2, beta subunit)
- ttv (tout-velu)
- Sec5 (Secretory 5)
- Sec6 (Secretory 6)
- RtcB (RtcB RNA ligase)
- Ube3a (Ubiquitin protein ligase E3A)
- wgn (wengen)
- raw (raw)
- sna (snail)
- mir-124 (mir-124 stem loop)
- Rab1 (Rab1)
- AGO1 (Argonaute-1)
- kn (knot)
- Pten (Phosphatase and tensin homolog)
- ppk (pickpocket)
- Dlic (Dynein light intermediate chain)
- nudE (nudE)
- sw (short wing)
- hiw (highwire)
- hh (hedgehog)
- N (Notch)
- Khc (Kinesin heavy chain)
- path (pathetic)
- mei-41 (meiotic 41)
- ct (cut)
- Abl (Abl tyrosine kinase)
- pnr (pannier)
- Dysb (Dysbindin)
- slmb (supernumerary limbs)
- cnn (centrosomin)
- Ret (Ret oncogene)
- dgt6 (dim gamma-tubulin 6)
- spas (spastin)
- Patronin (patronin)
- drpr (draper)
- Rtca (RNA 3'-terminal phosphate cyclase)
- Atpalpha (Na pump alpha subunit)
- Dcr-1 (Dicer-1)
- ab (abrupt)
- bdwf (bedwarfed)
- fne (found in neurons)
- Ca-alpha1D (Ca[2+]-channel protein alpha[[1]] subunit D)
- Iswi (Imitation SWI)
- Cul1 (Cullin 1)
- RluA-1 (RluA pseudouridine synthase 1)
- Dark (Death-associated APAF1-related killer)
- unc-104 (uncoordinated-104)
- insc (inscuteable)
- Sin1 (SAPK-interacting protein 1)
- Sec71 (Secretory 71)
- Sema2b (Semaphorin 2b)

Identifier: FBbt:00005213
Synonyms: da neuron; da-md neuron; dendritic arborising neuron
Parent terms: is a multidendritic neuron
Child terms with annotated genes: larval thoracic lateral multidendritic neuron ldaA (2); larval multidendritic class I neuron (40); larval multidendritic class II neuron (5); larval multidendritic class III neuron (32); larval multidendritic class IV neuron (124)
